Organism: Homo sapiens
Source: miEAA, miRPathDB GO Cellular component mature

microRNAs (13):
- hsa-miR-125a-5p
- hsa-miR-1271-3p
- hsa-miR-19b-1-5p
- hsa-miR-19b-2-5p
- hsa-miR-3064-5p
- hsa-miR-3140-5p
- hsa-miR-345-3p
- hsa-miR-4319
- hsa-miR-4732-3p
- hsa-miR-550a-3-5p
- hsa-miR-550a-5p
- hsa-miR-550b-2-5p
- hsa-miR-6504-5p

microRNA set: Golgi trans cisterna
